# GABA-gated chloride ion channel activity (GO:0022851)

Organism: Mus musculus
Source: miEAA, GO Annotations indirect mature

microRNAs (43):
- mmu-let-7b-5p
- mmu-miR-129-5p
- mmu-miR-136-5p
- mmu-miR-149-5p
- mmu-miR-15a-5p
- mmu-miR-17-5p
- mmu-miR-181a-5p
- mmu-miR-182-5p
- mmu-miR-1b-5p
- mmu-miR-223-3p
- mmu-miR-24-3p
- mmu-miR-26a-5p
- mmu-miR-297a-5p
- mmu-miR-297b-3p
- mmu-miR-297b-5p
- mmu-miR-297c-5p
- mmu-miR-30e-5p
- mmu-miR-3103-3p
- mmu-miR-324-3p
- mmu-miR-340-5p
- mmu-miR-376c-3p
- mmu-miR-425-5p
- mmu-miR-466a-3p
- mmu-miR-466b-3p
- mmu-miR-466c-3p
- mmu-miR-466d-3p
- mmu-miR-466e-3p
- mmu-miR-466m-3p
- mmu-miR-466n-3p
- mmu-miR-466o-3p
- mmu-miR-466p-3p
- mmu-miR-467g
- mmu-miR-5101
- mmu-miR-5112
- mmu-miR-539-5p
- mmu-miR-541-5p
- mmu-miR-669f-3p
- mmu-miR-669m-3p
- mmu-miR-686
- mmu-miR-706
- mmu-miR-758-3p
- mmu-miR-9-5p
- mmu-miR-96-5p
